# 21U RNA expression variant

Organism: Caenorhabditis elegans
Source: WormBase phenotype annotations

Variations in the biogenesis or stability of the 21U-RNA class of molecules compared to control. Molecules are classified as 21U-RNA based on the presence of a 5'U and a conserved upstream motif, which may specify the production of these molecules, in addition these molecules are typically 21nt in length.

Genes whose perturbation gives this phenotype (16):
- eef-1A.1 (Elongation factor 1-alpha): (allele) WBPaper00031961
- erh-2 (Enhancer of rudimentary homolog 2): (allele) WBPaper00056900
- fem-1 (Sex-determining protein fem-1): (allele) WBPaper00031961
- fog-2 (F-box domain-containing protein): (allele) WBPaper00031961
- glp-1 (glp-1/Notch intracellular domain): (allele) WBPaper00031962
- glp-4 (Valine--tRNA ligase): (allele) WBPaper00031962
- pid-3 (Protein pid-3): (allele) WBPaper00056900
- prde-1 (piRNA biogenesis factor prde-1): (allele) WBPaper00045062
- prg-1 (Piwi-like protein 1): (allele) WBPaper00031961; (allele) WBPaper00031962
- tofu-1 (Schlafen-like protein 1): (allele) WBPaper00045063
- tofu-2 (Schlafen-like protein 2): (allele) WBPaper00045063
- tofu-4 (Twenty One u-rna (21U-RNA) biogenesis Fouled Up): (allele) WBPaper00045063
- tofu-6 (Embryonic developmental protein tofu-6): (allele) WBPaper00056900
- ulp-5 (Ubiquitin-like protease family profile domain-containing protein): (allele) WBPaper00045063
- unc-130 (Forkhead box protein unc-130): (allele) WBPaper00041348
- Y23H5A.12: (allele) WBPaper00056900

Identifier: WBPhenotype:0001759
Parent terms: is a RNA expression variant
